# FEZF1 (FEZ family zinc finger 1) (part 3 of 3)

Organism: Homo sapiens
Source: GTRD 20.06
Method: at least one ChIP-seq meta-cluster of the factor in the promoter, -1000 to +100 bp from the transcription start site

Bound genes, continued:
GDF5, ACTBL2, LINC03235, RFX3, ARTN, AGAP2, FGFR1, RAB29, NEK1, HEATR5A, NDC1, YARS1, DDX3X, NFKBIA, PGM2, AC010198.1, CGGBP1, LINC02420, ENSG00000235944, SULT1C2, XNDC1N, ERG28, RPL7AP47, ENPP2, RN7SKP276,
SLC19A2, ISOC1, RN7SL731P, DCBLD2, TSEN2, ATXN7L1, ENSG00000224459, AC011481.1, WDR70, GIPC2, DPCD, AL353708.3, RAB27B, SPATA24, CC2D1A, LINC00690, AP001970.1, ANKS3, CDC27, RETREG3, RNVU1-3, ENSG00000215464, ARIH2, KCNG1, SPINT2,
NRSN2, HEXIM2, HILPDA-AS1, RBM42, VTRNA1-2, SEPTIN10, PRPH, FBXL13, KAZALD1-DT, DAD1, PPP2R1B, MAGEF1, LOC101927661, RDUR, MIR5588, NOL4L, CD9, GLT8D1, AC106028.5, IL17RB, ENSG00000271538, POLA1, AZI2, MPG, DELEC1,
ZMYM5, TYSND1, PFN2, CELF2, ENSG00000234789, NEK7, CASC18, SP1, BBS12, CIP2A, CYSRT1, EIF3D, TNS2, OTUD7B, AP002358.1, PIWIL2, FOXL1, TARDBP, ZNF283, PLPPR1, FAM151B-DT, HIVEP1, CFLAR, SEC13, AC004943.1,
TLL1, CUEDC1, ENSG00000267552, UTS2B, ANKRD11, SND1, STAM, TIMM22, ENSG00000251131, AC125494.1, TSPAN5, LINC01275, ENSG00000226239, ENSG00000273189, SART3, PSD2-AS1, ZNF514, LONP1, AC006504.7, ENSG00000257953, GTSE1-DT, GLIS2, HELQ, MIR4645, IGSF3,
TMEM41B, GNAO1, EGFR, TDG, HACD2, DUSP3, SMPD4, LOC124906892, FAM89B, ENSG00000279422, RNU6-410P, SLC60A1, SLC4A1AP, GPX1, ZNF503-AS2, MAD2L1, TMEM181, KIF20B, RPS10-NUDT3, TMEM187, ELP5, LINC02288, AMOT, EXO5, SNORD12C,
ENSG00000278982, HERC3, NUP62, NRBP1, MRPL15, SEMA3B, ENSG00000273084, AQP4-AS1, SULF2, ADD2, AC008875.1, ZNF622, POLG, RHOC, RASL11A, ENSG00000257818, CLPB, TRUB1, G0S2, SNORD21, TOPBP1, ARF6, KLHL28, NDUFC2, TUBA4A,
SOX9, NFIB-AS1, CBLB, NRG2, ENSG00000269388, ZNF230, RPA1, PAFAH2, ENSG00000259943, MIR615, HSPA14, SPOCD1, SEMA6D, NRBF2, ZNF138, ADM, CTNNB1, GABBR1, INTS3, ENSG00000277108, ARL14EP, YTHDF2, NELFCD, GCHFR, MEIS2,
PPOX, TRAPPC1, PUS10, ZDHHC14, AL137856.1, CZIB-DT, ENSG00000273299, MIR1289-1, GDF11, EWSAT1, GAS1RR, TMEM248, NABP1, COQ5, PROSER1, PPIL3, AC021188.1, LINC02798, THOC6, RAB4B, LYRM4, ENSG00000249085, SHROOM1, KRTCAP2, CPNE2,
AL139035.1, KLHDC8A, RBM20, ZNF790, DPY19L3-DT, VPS37D, MAP2K5-DT, MCF2L, RABGAP1L, STARD4-AS1, NAV2-AS3, ENSG00000248925, ZNF687, PRICKLE2-AS3, PLCXD1, ZSCAN25, ZNF783, BLOC1S5-TXNDC5, VTN, ADCY1, MFAP1, SELENOS, TNFSF18, STK32A, PLPBP,
COL4A6, SPEF1, RNU6-681P, ENSG00000228015, CANX, RPL13AP17, MUTYH, RELCH, NDUFA6-DT, IMMP2L, KCTD5, PPAN, NAALADL2, ENSG00000271853, IL15RA, PNMT, RNASET2, ENSG00000278020, LRRC20, SNHG16, ZBED6, ENSG00000223813, MIR4449, ENSG00000236617, MIR3926-2,
WNT3, TPGS1, SUPT7L, AL008721.2, ENC1, EMG1, LINC01411, SLC24A1, PPP2R3C, ARHGEF12, STAC, B9D1, HECTD3, XTBD1, AF129075.2, WNK1, LARP1, CCDC162P, HELT, NCDN, IRS2, ELN, AC138466.1, VPS72, NKAIN1,
CHEK1, LEF1-AS1, RPS3, FGFBP3, LOC100652758, MIR4779, FZD8, PDLIM5, ENSG00000273340, B4GALNT1, VRK3, PANO1, MIR578, SH3PXD2A, FAM32A, AC012313.9, TGFB3, SCAMP1-AS1, CCDC92B, MIR1538, HOXC9, ENSG00000259088, POU6F2, ENSG00000273062, ENSG00000258790,
MRPS34, GHET1, ZNF24, ANK3, KHDRBS1, ENSG00000283208, ATP6V0B, MIR4669, VANGL1, CLN8-AS1, SLC25A45, LARP6, ZNF524, GGPS1, DYNC2I1, SNHG17, MIR4734, ILF3-DT, ENSG00000272869, NCOA2, USP47, RBM22, CCDC169-SOHLH2, ENSG00000279689, BRI3,
SULT6B1, ENSG00000240875, ENO4, SLC9A1, TXNL4B, HIRA, ENSG00000280194, TAFA2, RNU6-920P, LINC01852, KLHDC2, SDHAF1, CHILL1, DNAAF8, SNTA1, DRD2, TPRN, JAKMIP2, CFAP119, PWWP2A, EME1, ZNF48, RRAS, TIAM2, HEXD,
ZNF736, ENSG00000259171, SDK1, TBC1D2B, ENSG00000258711, CARD10, AL049648.1, CYB5R2, SLC4A8, AP4B1, ZNF793, XPNPEP1, NCR3LG1, VIRMA-DT, ARHGEF1, UBFD1, LINC02831, ARL6IP1, C1QTNF1, QKI, HLA-DQB1, LRRC40, DEDD2, ZC3H15, KAT6B,
MIR4519, GDE1, RASD2, TAF5L, TTC4, HES4, ZNF709, PSMB9, Z93930.2, ZNF326, AL353581.1, CRTAP, SAT1, LRIG3-DT, STAT5A, AC009154.2, BCL2L1-AS1, ENSG00000257126, DNAJB4, DPY19L2, VPS53, AC006026.3, DCTPP1, BCL2L2-PABPN1, EDN1,
NAGPA, EYA3, MAFK, ENSG00000248121, ATR, IQSEC1, CSRP2, CUX1, AGFG2, CACHD1, SNHG5, FLT3LG, RNU5A-8P, RAB5A, ENSG00000238287, NAXD, TOMM40, AGAP5, LGALS3BP, ENSG00000255339, NDRG4, PRR4, ACIN1, MAP1A, CLDN7,
ICAM4-AS1, CAB39L, KIF1B, OGDH, SPRED1, ENSG00000278993, ZFAND3-DT, ARHGAP29, SNORD43, LINC03019, CASP8, KATNA1, EIF2S3, HYI-AS1, LINC01547, SOS2, PRPF31, SPSB3, ATP5F1C, C9, PBX1-AS1, FEM1A, MID1IP1, ITPR1, PPCDC,
BBS4, C19orf38, YJU2B, ATP6V1C1, ENSG00000248227, HEBP1, ZNF234, MYOF, BAZ1B, GLI2, NOD1, AC254633.1, SPTLC1P1, NDUFAF6, PCED1A, AC137590.2, CAPN5, COPS7A, DOP1A, AP1G1, MXD3, FOXA2, EPG5, ATP5MJ, KRTDAP,
NIPBL, ENO3, WDR25, HIRIP3, BTNL12P, ENSG00000226744, ROR2, AL161668.1, TPST2, USP11, RAB4A-AS1, CYTOR, DNAJB2, AC078922.1, SVOP, ARSB, FAM3A, RAB33B-AS1, ENSG00000231856, TEAD1, METTL8, RNVU1-23, RABGAP1L-DT, RETREG2, ADIPOR1,
CIMAP3, LINC03057, DRC4, DPEP1, ARHGEF11, MIR4522, UBR7, TRAM1, RASSF10, LUCAT1, RDH5, GSE1, GHITM, RNU4-41P, PEX5, ADAP2, KMT5A, SEM1, MZT2B, NOXA1, PMS1, ATF7IP, NUTM1, PRDM6, FBL,
KDM4A, NR1H3, ESCO1, SRBD1, CARD8-AS1, CHSY1, LOC124903629, ARHGAP45, ZNF140, E2F3, LOC400622, FBXO44, SNHG7, RAB1A, IER3, SNU13, UFC1, MTND2P17, HSD17B7, EXD1, SLC35A3, AC008622.2, EPB41L2, RAD54L, ANKRD20A5P,
VCL, MKNK2, ACTR8, NFS1, AC026191.1, CEMP1, MRPL55, ZNF597, TRAV40, KIF2C, PIK3C3, SLC25A16, SCAT2, RNF145, MIR23C, KCNK1, AC017048.2, SHLD3, ENSG00000229989, PTPRR, SNRPF, ENSG00000279455, NORAD, RNF144B, ACVR1C,
NUP50-DT, PRRT2, EXOSC5, MORF4L1, LRBA-AS1, EML1, RPSA, ANKRD13A, RPL36A, SDC1, DDX50, KAZN, ERLEC1, MPZL1, AC073283.2, NAA80, SMTN, SLC12A6, MBD1, BRAT1, AP1M1, ESCO2, SNRPD3, DDX39B-AS1, ZNF205,
PHRF1, ENSG00000258539, KIF23, RAB3C, ZSCAN12, AC132872.1, ENSG00000188223, SNORD42B, PPP4R1, RRAS2, PYROXD2, CAP1, TPRKB, ADD3, PDE8A, RBL2, MAST1, NDRG2, BCL2L11, ROR1-AS1, PABPN1, TRIP4, MRPL54, LOC124900179, RBM12,
COX7A2L, SNRPD1, HOXA7, EFCAB14, ENSG00000250770, PIM1, KLHL12, CNTD1, EOLA2-DT, ENSG00000245322, ENSG00000273167, SLC11A2, HIF1A, ZKSCAN2, BPHL, ENSG00000254732, RELA, SNORA40C, TSSC4, OAF, IRF9, RNMT, TENM4, FBXO46, CDKAL1,
DPH7, SLC16A12, RBFOX2, MYORG, PDAP1, PLD3, ENSG00000259164, TNFRSF10D, ENSG00000249494, WDR24, PHC1, EPS15, ZFAND4, ENSG00000270136, MPHOSPH6, AC140481.2, ZNF571, PITPNC1, ENSG00000204055, ENSG00000181222, AF131215.2, MTAP, PRDM6-AS1, LOC124900339, POC5,
ENPP1, MAST2, OSTN, DLGAP4-AS1, RPS19, KBTBD3, CGA, EXD2, TAOK2, PHGDH, REV1, ZNF84, RABL3, AC008154.2, PRELID2, ARRDC3, DPH5, CSTF2, AL138762.1, LRRC8B, PCBP2, RALGPS1, SAMD11, TAF1D, ELK1,
TRIM56, CBR4, AP003472.2, DPY19L4, NEK2-DT, ZNF185, LINC02987, AP001021.3, ENSG00000260572, FOXJ3, ZNF786, C11orf98P3, TWF1, TTI2, ENSG00000250654, ENSG00000144785, ACSL4, MTRR, SH3D19, DLX6, CLN5, NFKBID, GOLGA2P5, PUF60, RBM3,
ENSG00000240050, KRABD2, ENSG00000260584, NOP9, HP1BP3, ENSG00000259703, COPS9, EBF1, OCIAD2, SKAP1, PHB1, SNORA47, ENSG00000269172, POLR3E, ENSG00000262619, HOTAIRM1, ASNS, AC010980.1, NDUFS3, AC091182.2, SRPRA, CYFIP2, PALS2, SLC44A3, GADD45G,
AC007029.1, SRRM2-AS1, KLHDC10, ERCC6L2, ZKSCAN5, MKLN1-AS, MFGE8, DUSP5, AL049794.2, HAUS4, AC009403.2, BLOC1S5, PCNX4-DT, ENSG00000259675, ENSG00000234685, ANKS1B, HIBADH, AC034102.3, AC099554.1, EPC1, ENSG00000233661, HOXD11, TCF7L2, MAN2A2, COPS8-DT,
HAUS1, PAIP1, KBTBD11-OT1, KSR2, XPC, TMEM123, LOC284788, ENSG00000261514, ENSG00000272081, UXT-AS1, ENSG00000270673, ENSG00000233482, HOXC4, CASQ1, RPS17P6, SUGT1, BDNF-AS, CACNA1D, MIR7-3HG, MPC1, BECN1, HINT2, HELZ, SLC36A1, UBE2D3,
MED12L, TRA2B, AL158151.3, RUFY1, TMEM39B, LINC00853, RXFP4, LINC02299, BTC, PDXDC1, CARMIL1, KLF11, SF3B2, STAG2, USP3, THADA, RANBP2, PSD3, AMBRA1, SEH1L, NCOA5, SLC17A1, SPIN1, SRSF2, LIFR,
ENSG00000226856, AL359764.1, ENSG00000233396, ENSG00000258072, MTF1, MACIR, UBR5, LGALS8, RETREG1, PDCL3, ENSG00000263884, KANTR, GAR1, NARS1, RNF31, ATF6, ENSG00000257520, FOXJ1, DAGLB, NOL11, MYO18A, NKAP, SLC25A12, TMLHE, SNRNP200,
TEX2, NRIP3-DT, NANOS2, ENSG00000234927, DBNDD2, FNBP4, LOC124904695, NOL3, EPB41L4B, KDSR, ENSG00000253227, ENSG00000249116, IGHV1-3, CPA2, COA6, DTNBP1, COG4, ZNF718, PDCD6, DTWD1, TGFA, ZMIZ1, ENSG00000233509, OGFOD3, EIF2AK3,
CLASP2, SCAT1, BICDL2, LTK, YWHAH, FBXO2, MYCBP2, ENSG00000259595, DISC1, TEC, HCG25, ENSG00000278966, CACUL1, MAPK6, HMCN1, ANAPC15, LRRC8D, SLC16A7, HOXA6, CDC42EP3, ENSG00000272562, HECTD1, CRELD1, ZKSCAN4, RNU6-1039P,
IFI27L1, MIR4727, ZNF521, HNRNPF, UQCR11, ARL15, TUSC2, FCRLA, SPAG7, ALG1L1P, ENSG00000281010, PARAIL, PHKG2, ENSG00000232352, ENSG00000280440, JUP, MTA3, SH3BP2, AC092944.1, APLP2, TAF9, EEF1AKMT2, ENSG00000218757, FAM24B, ANKRD1,
PLEKHG5, NAV2, ENSG00000235586, TAF11, CTSB, GCSH, AC021016.3, FAM227B, GPSM2, SEPTIN7-DT, GLT8D2, RFXANK, MARK3, POGK, CISTR, TGFB1, AL022310.1, ENSG00000278324, AC074286.1, AC118754.2, CAPZA2, ENSG00000281348, WARS1, SPOUT1, FOXO3,
PLAAT1, SV2A, MRPL22, CEP250, PISD, MYBBP1A, ZSCAN30, SEC31A, EIF2B1, ETS1, MZT2A, QSER1, DET1, TBC1D22B, RTN3, ZNF747-DT, RTEL1, AVPR1B, AL139286.2, BHLHE40, ARHGAP21, AC103591.3, MIER1, APOBEC3C, RANBP3L,
ZNF451, HSPA9, NRP1, LINC02613, CEBPA, NUAK1, ADGRA2, ENSG00000267001, MARF1, TUT7, CCDC66, ZNF567, DCLK2, CHCHD4, TMEM263, SLC38A2-AS1, CENPF, FAM222B, CACNA2D1, KSR1, AGAP2-AS1, ACACA, CCBE1, RAD18, EOLA2,
MRPL45, ARHGEF2, ALKBH3-AS1, AC093523.1, SPACA5, CDKN2B, ADD3-AS1, STAU2-AS1, ENSG00000276100, PLEKHG2, OTULINL, CPNE1, SERPINB1, NDUFV2, P2RX4, ENSG00000276784, CNN2, AL732292.2, SLC5A2, WWOX, SRGAP1, NUSAP1, PPM1H, TMEM37, LRP12,
RNU6-1273P, PGAP4, NCSTN, PNP, MRPL27, LINC01664, MBNL2, ENSG00000255864, HOXA1, ENSG00000237352, KIAA1586, ENOPH1, PPP2R5E, NR2E3, WIPF2, ZEB1-AS1, LOC105372703, RGS16, MAGOH, ENSG00000224157, CDH2, AL356289.1, EIF1AD, MIR2117HG, MPPED2,
PPIAP27, STX8, RPL18, TEDC2-AS1, SNORD95, RNVU1-2, MEIS1, PTPN11, MYO15B, COA3, UQCRH, COL6A4P1, AC008686.1, SCN1B, MFSD11, ALG6, MARCHF9, FRMD5, VWCE, ZNF184, CENPM, RPAIN, GPALPP1, ZNF490, XPNPEP3,
SNRPF-DT, POLR2C, HSD17B10, ENSG00000256948, AC145285.3, HSPA4, RNF121, CHD3, ZNF431, N4BP2L2, RN7SKP175, EMSY-DT, R3HCC1, SUMO2P16, ARID5B, TBC1D23, AL022313.2, UCKL1, MPHOSPH9, AC015813.1, WDR74, CBX4, ENSG00000228340, WDR89, COL8A1,
DEF8, CYP4X1, LINC00240, CCDC9B, COBLL1, TNNI3, CTNNA1, TRAFD1, NFATC1, FAF1, RNU5F-8P, FGD5-AS1, KIF23-AS1, FAM229B, EN2-DT, LRRC41, ENSG00000214077, CREM, H2AZ2-DT, ANXA2R, INKA2, NSG1, TGFB2, USP42, ARMC1,
MAP2K5, PEPD, ICE1, C12orf76, MLEC, DOCK8, C17orf67, SIRT6, EIF2D, XIST, RNF113A, SIX5, NOP10, D2HGDH, FOSL2, YBEY, ABCA4, DNAJC25, DDX5, TJP3, ATF6-DT, AL513211.1, ASB2, SF3B4, POLR3GL,
GXYLT1, MKKS, NHLRC2, HES1, CPNE8, LINC01359, CREBL2, LMLN, SMIM10L2A, AKNA, PTGES, USP33, AL590705.1, EPHA3, MIR4674, ENSG00000257052, HEXA, ADRA2C, ZNF875, ZZEF1, SLC12A2-DT, CNOT8, SMIM29, LENEP, IGLV6-57,
NKX2-2, CARNMT1, BTRC, LOC101926907, ANKRD28, ENSG00000206120, CTNNAL1, LINC02893, ENSG00000279322, AL023806.1, LOC392266, AC005332.4, TSC1, ZNF169, SLC35F3, RPGRIP1, TMCO1, PLPP5, AC069234.5, AL161421.1, CYP39A1, FBXO32, ENSG00000227711, ING2-DT, MAN1A1,
MPLKIP, PCMTD2, NQO2-AS1, ENSG00000223791, U2AF2, NCBP3, LOC101929408, MBD6, GALM, ENSG00000263917, ENSG00000273179, KANK1, CALCOCO2, RNF25, OPA1, AKAP8L, MIEF1, LAMTOR5-AS1, ATP11C, ABTB2, HES6, SUGT1-DT, SFR1, HDGF, BACH2,
ST6GALNAC2, PPIP5K2, PEX13, SNORD15A, LINC00339, APPL1, KPNA1, ADSS2, ACTR1B, LINC02210-CRHR1, TK2, ZNF708, BNIP3L, MEF2C, DDX11, GRSF1, EVPL, LMX1B, UPF3B, MRPL47, NIF3L1, AP001412.1, LOC101927896, HOXA5, POLR2M,
EIF1, DORIP1, MIR4733HG, TMEM79, LMOD1, KRAS, USP9X, BUD31, CDC14A, ATOH1, DDX10, SNX3, TMED7-TICAM2, OLFM1, ATP1A3, MAPK14, CDH26, ENSG00000249069, AC010327.5, TMEM242, LAMTOR2, TIAM1, PEX12, CALD1, ADAM22,
WDR75, AL162497.1, SELENOOLP, UBE2I, HOGA1, AC113361.1, PALB2, LAMTOR5, TSR1, PTCH1, CEP41, BTK, CCDC191, DCPH1, KCNJ4, RASGEF1B, NDUFB11, ZNF721, NUDT7, MLLT10, ICAM4, PHLPP1, ARRB2, SESN1, CLN3,
OXSR1, PXT1, SPCS2, PIAS4, GPR19, ENSG00000224093, LOC100129215, HS6ST2, BASP1, DONSON, CLTCL1, CARD6, SLC39A7, TNPO1, AC239800.2, RNA5SP203, ENSG00000234397, KCNAB1, ENSG00000223398, GALNT3, LOC105372430, VWA8, PSMD10, ENSG00000272752, CCDC163,
PIK3IP1, PSMC5, TMED1, MLXIP, SF3A3, TRAM2-AS1, TRAPPC3, TGIF1, METTL16, ENSG00000133961, FAM110A, LIN7C, GOLGA3, CFAP298-TCP10L, YPEL1, XKR9, SCAPER, SF3A3P1, ENSG00000278026, ENSG00000279591, CCDC194, LPXN, RHEBL1, PHF1, PRRG2,
STAT1, ENSG00000178081, CHP1, CDK12, HDGFL2, STRAP, PKN1, ZNF350, GUK1, RBM23, AHCY, DNAJB6, MCM4, TGOLN2, PIGL, KIAA0319L, ELSPBP1, TMEM87A, AP002433.1, AC233992.3, PPP1R9A, RANBP3-DT, RN7SL525P, DICER1, MPP7,
GTPBP3, ENSG00000272677, DGKA, SNHG12, DHPS, ENSG00000280046, ENSG00000279086, SARAF, ENSG00000259132, MASCRNA, KRT8, AC002470.1, ZNF462, CENPI, MTG2, POU2F2, GGH, ENTPD3-AS1, BAZ2A, KCNIP2-AS1, TRIM28, PRH1-PRR4, FUNDC1, KLF14, POLR1F,
ADAMTS6, COX7A2, ENSG00000256100, XKR4-AS1, METTL26, MED18, MYCBP, GBA1LP, NFIX, MEMO1, ENSG00000251450, RASEF, UBE2Q2P1, SCN3B, SLC4A2, WASHC5, CACNB4, MEGF8, PAX6, MRPS2, LOC101928782, ERAL1, ENSG00000280232, PLXDC1, AC090826.2,
SRSF7, ABCA10, HOXA11-AS, ACOT13, SF3B3, DSP, UPP1, ENSG00000278382, ZNF277, KIN, GSTO1, DDX41, ENSG00000258384, GTF2A1, DHX9, ATP6AP2, ENSG00000276528, MYNN, PIGN, MAN2A1, PRELID3A, MLLT3, NNMT, SLC41A2, AL392089.1,
HSPB3, SYPL1P2, RNF111, WASF2, ZC3H4, ADGRL1, ENSG00000256350, PMS2P4, EHBP1, ZNF211, PDGFRB, ADGRL2, PHF12, SPCS3, ZNF473CR, ENSG00000237170, PGAM5, AP5Z1, ZNF395, AP000915.2, TEX14, RHPN1, MTHFD1L, COMMD6, SKIDA1,
YY1AP1, LINC02756, SMUG1, UBAP1L, NELL2, EXOC8, TMEM179B, SHC1, SPATS2, AMMECR1, ENSG00000277994, AKAP13, EDRF1-DT, KCNC3, RPS17, AL451042.1, SVIL, JAM2, SMARCD2, TLE1-DT, ZWILCH, SLC2A12, CHDH, HNRNPA1, GON7,
FBXL17, PDPR, RPLP2, MTBP, ENSG00000259285, ENSG00000242154, ULK3, ENSG00000276675, TMEM216, AC113398.2, ADAM15, MCL1, WDR62, ANKS1A, ZEB2, DPYSL2, CYB5D1, DSE, ROR1, DAP3, ENSG00000244036, AHSA1, KIAA2013, LOC100422399, TRIM35,
TRIM27, PPARD, VXN, TLE2, ZNF780A, AC017002.1, SRPRB, RAD9A, KCTD18, MIR3188, CALCOCO1, ENSG00000249216, OLMALINC, ACTN2, CYB561A3, AC006483.2, ZCWPW2, ELFN1-AS1, GSK3B, DNAJC9, LRIG2, ODAPH, BAIAP2, DNAJC27, AC134349.1,
ZNF607, U2AF1L4, ENSG00000267360, BICDL1, LINC02614, DTD1, CNIH4, RPSAP31, AXIN2, ENSG00000262322, HMGXB3, LIMA1, NVL, EN2, CIAO1, POLR2J4, LMBRD2, TRIM38, AC004870.4, LOC100130612, NXN, LOC124900217, AC090409.1, MAPK6-DT, MAST4,
DYNC1I2, AFG2A, PPIA, ENSG00000232022, KDM5C, WDR49, ERCC6, GTF2H3, PRPF19, CDK16, SF1, ERGIC1, MAP7, AC124067.4, DCTN6-DT, BLVRB, LRRC42, ZP3, DYRK1A, PLA2G4C, GEMIN7, S100A11, IKBIP, NRAL, VWA5B1,
THG1L, MBLAC2, CCDC157, ENSG00000241098, BCL9, UBQLN4, DZANK1, ENSG00000257839, AGPAT4, TMEM100, B4GALNT3, PLEKHA8, NABP2, GABPA, ZNF215, CSF3, EDARADD, ENSG00000266960, XRCC6, RASSF2, GALNT18-AS1, LOC124903667, MCOLN3, ENSG00000228175, EAF1,
NPY1R, RPL23AP18, ENSG00000269755, IPO4, ARHGEF6, ROBO1, AGPAT1, SHKBP1, WDR83, GEMIN6, FLYWCH1, HDAC4-AS1, ZFHX4, GGN, ZNF248, OLA1, CYP20A1, DENND2B, ATP2C1, PDCL3P6, ERI1, CYB5R5, DLAT, AC006449.6, CDS2,
AC016831.1, CDC42SE1, MIR210HG, ZER1, R3HDM4, GGA1, AC009495.3, AL117332.1, BRD2, TIMM44, SIAH1, ATG7, ATP6V1G2-DDX39B, AC093248.1, IFT56, CXXC4, LRPPRC, EIF4A2, BBC3, ENSG00000277830, STMN3, NFE2L1-DT, LINC02205, ZNF143, CTNND1,
ZNF710, DNAAF19, ENPP3, SAT1-DT, POM121, C8orf82, MALAT1, SMC1A, AC005224.1, ATP6V1D, ARHGAP1, DHRS13, HMGN3, SSBP3, NDST3, CHCHD2P1, TSPAN12, TMX1, AL117341.1, NNT, ARL16, RNF166, DHX36, UGDH-AS1, SHLD2,
NAGLU, CSTF1, AC090206.1, LEF1, NF1, ENSG00000232104, CD300LG, ENSG00000270607, BET1L, MSI2, GANC, LOC101929566, SNORA16A, ENSG00000241990, CDKN1B, BSCL2, HLA-F-AS1, RNVU1-21, SMARCE1, UBE4A, ZNF599, ZNF182, TBC1D16, PRKAB2, EP400P1,
F8, AP2A1, DPY19L1, SNHG29, ARPC5, PLAU, PRKD3, SLC9A6, TMEM127, AKAP2, CACNB2, LRP6, MIR638, ENSG00000244879, AC027373.1, SHC2, TRIM46, FGF19, AATF, MRPL24, CYREN, CLPTM1, TMBIM6, SEC62, ASF1B,
LINC01844, NR2F1-AS1, SUPT3H, SNHG10, COXFA4, KCTD15, AC074050.2, ACD, ROCK1P1, IGFL4, PIK3R1, PAN2, SELENOK, H4C1, CTPS2, ERC1, CYTIP, LRIG3, HNRNPAB, SSBP1, CHERP, PTPRG, MTRFR, CBFA2T2, CCAR2,
IL33, CYBRD1, CCDC62, PSMB3, IL6ST, SLC25A5-AS1, RPL26, ENSG00000280050, CAMKMT, TIPRL, PAIP2B, ENSG00000272139, DARS1, SLC75A1, NBEAL2, CPB2-AS1, APLN, ZDHHC6, CRLF3, THAP3, EXOSC8, ARHGAP27, NADK, OPTN, SOS1,
BMPER, CISD3, ENSG00000280211, GABPB2, POLR3C, PTPN14, EIF5, GFRA3, SEPHS1, C22orf31, PIGC, FRG1, MBNL1, ENSG00000259621, TTC19, ENSG00000273345, GAS2L3, USE1, AC016556.1, TIMM29, SLC22A23, TLL2, ATP5PF, HEY2-AS1, NALT1,
GPC6, HSPH1, HEATR5A-DT, NUP210L, PDE4A, UBAC2, ENSG00000258675, ZCCHC24, ADAMTS3, PAFAH1B3, IKBKG, AMOTL1, ZHX1-C8orf76, ENSG00000237753, WARS2-AS1, THAP7-AS1, ANXA11, AC098934.4, SEC22B, COMMD3, ENSG00000137843, ENSG00000170919, SP7, ENKD1, PNISR,
AC011815.1, ANKRD52, CREB5, LOC127814295, PCBP1-AS1, MRPL44, ENSG00000257921, RNU5E-1, ZBTB22, UBE4B, RN7SL333P, HOXB8, MRPS7, ATP6V1G2, ZCCHC8, PSMB7, OS9, FHL1, PNRC2, TOP3A, LTBP1, DDX55, ZNF143-AS1, STARD4, ZNF106,
ENSG00000258017, SCIMP, PTPN18, MITD1, CDC73, SPPL2A, ARID4B, FEZF1-AS1, AL162464.1, ARRDC4, MRPL52, ID4, RPIA, HMGN4, NUDT16-DT, LINC02891, SNRNP48, CHRNB1, WDR46, RGMB, DAB2, ATXN3, WRAP53, ASB5, LTN1,
LMAN2, AL121672.3, GLRX5, MCRIP1, LINC01944, JPX, MED31, ENSG00000237601, ANKRD12, INAFM1, ERBB3, MIA, NFXL1, AL138831.2, S100A1, CLN8, R3HDM2-DT, ATP2A1-AS1, SELENOI, MAF, SLC39A9, TNFRSF10B, AC093010.2, ZC3HC1, CASP9,
COQ7, ARID1A, AHI1, OSGEP, YTHDF3, ANKRD50, CUTA, SLC46A3, SASH1, CDCA5, TMEM41A, ZNF800, RND1, ENSG00000233868, ENSG00000268975, GADL1, MAFB, LETM2, ETV4, BCL10, EDNRA, IFT27, TNNT2, CABLES2, DRG2,
ROBO2, POLR2I, AASDHPPT, EIF2AK3-DT, ENSG00000203761, LOC100288637, CACNG2, FNTA, UBE2M, ZSWIM7, HNRNPU, RNA5SP379, DCLK1, MATR3, HAT1, RPS16, BRK1, ZNF628, MIR4288, CLIC1, MRPL1, ACP2, ANO3, ATP5MC3, SPTBN1,
ENSG00000257327, FAM228B, SH3GLB1, CHD9, AC067930.1, ENSG00000277524, ENSG00000267642, WDR11-DT, MICA, ENSG00000279562, ALDH3A2, ZNF540, ACOX3, DMRTA1, KLC2, TRIM8, TRAF7, CPT2, HOXB-AS3, DHTKD1, AARS2, CCDC192, UROD, KRIT1, ENSG00000230530,
PLCG1-AS1, LRMDA, MAGI1, HMGA2-AS1, RAD23A, GATAD2A, ENSG00000267334, NYAP1, AC007250.1, DGLUCY, GPR37, APBB1, DNAJC6, FGF18, GLUL, DNMBP, ENSG00000277324, C1D, LOC105378482, TMEM45A, HSPB6, ENSG00000274430, LRRC8A, PSMD11, ENSG00000235108,
TOX4, NMNAT1, ARL2, NACA, H4C3, AC023389.1, FAM167A, ZNRF3, RIC8B, RPN2, WDR26, MADD, RPN1, POMT1, M6PR, C12orf75, GYG1, CTPS1, RAB11FIP5, HSPA8, LINC00667, LUC7L, CNBD2, SUB1, TRAPPC8,
IFNLR1, SCARNA13, ZNF232, NBPF11, ENSG00000269054, PM20D1, RAPGEFL1, COL27A1, KAT7, C9orf85, TRIM36, PAM, LRBA, PDE6D, PPAT, ATG9A, RNF187, RNU7-196P, GMDS, LINC00687, ENSG00000279407, NFIA, LRRC1, SH2B3, ZSWIM8,
ZNF688, RNU6-564P, GUCY1B1, CCNC, PAK4, SPG21, ENSG00000214106, ENSG00000231188, KRT80, RRAGC-DT, COG8, FRG1-DT, RNVU1-14, ENSG00000228667, SKAP2, SNAI3-AS1, RPL36A-HNRNPH2, NEUROG3, MIR5700, INO80E, CCDC107, MIR3665, SPINK9, H4C4, ENSG00000271857,
CALCB, USP54, CDC42, CSGALNACT1, NME5, SQSTM1, DDB1, UBE2B, IP6K2, PHACTR2, DLG1, MECOM, ENSG00000186448, INIP, ENSG00000236056, ZCCHC18, MIR4422HG, NSA2, MUS81, TP73, CASC3, METAP2, SLC9A7, FANK1, TMOD1,
INSM1, ACAP2, ID2, AC087235.2, TADA3, SFSWAP, UACA, TNRC18, ENSG00000236153, GOLPH3L, MTMR1, ITGA11, RANBP9, VASH1, ENSG00000280187, FMO5, CNTNAP1, CAPN1, EEF1AKMT3, CSTF3-DT, ATXN2L, HOMER1, AQR, HPCA, FBXL14,
STK26, OCEL1, FAM149B1, IQGAP2, MINDY2, ARV1, RUNDC3B, ABHD2, EXOC5, ZNFX1, MIR4521, CDKL1, CFAP36, IMP3, AC008750.5, AC068726.1, TTC21B, CAPNS1, COPS2, RBM33-DT, P3H2, ENSG00000186854, CAPN1-AS1, VTI1A, RSBN1L,
LINC01739, ADCYAP1R1, RUNX1T1, ZKSCAN8, ANKIB1, LACTB2-AS1, SPAG9, FAAH, MAK, TNRC6B, VLDLR-AS1, ENSG00000261423, SLC6A12, POP4, AKT2, ENSG00000229931, ENSG00000275198, TFPT, ENSG00000250603, TRAV18, MRPL10, PIN1-DT, SERBP1, ZNF564, KANSL3,
SERTAD2, SEMA3E, ZNF335, SETD5, AL442128.2, ENSG00000231154, MPDU1-AS1, MRPL48, CATSPERE, ATG4A, CNTNAP2, ENSG00000283563, THOP1, SKIL, LOC124902629, AOX2P, NR2F1, SERP1, MIR4306, AC026691.1, GRIN2B, RFXAP, CRADD-AS1, WDPCP, H1-0,
CNN3, ULK2, ENSG00000245281, HOXB4, THAP10, RGL1, AC008572.1, ZNF76, SNHG19, BMP4, BUD13-DT, SMAD5, RPF2, AAR2, APAF1, SLC4A8-AS1, RCAN3, CEP97, SATB1, ING4, NUP88, CPSF1, AC103702.1, ENSG00000186184, STYXL1,
POLR3A, VKORC1L1, XPO1, NOL6, STPG1, PTPN9, DMAC2, TMEM139, PSMB10, ENSG00000253630, LHX1, HSPBAP1, QPCTL, ENSG00000280744, MYOM2, GPI, DNM3, GTF2F2, GLI1, ELP4, MDC1, DISP3, MRPS22, ENSG00000279036, ABCB9,
RHPN1-AS1, AL160408.4, SIDT2, ARHGAP28, CALM3, ATP6V1A, PTMA, VGLL4, MEF2C-AS2, CASTOR3P, SPECC1L, NUCKS1, RN7SL446P, MIR924HG, NEDD9, SREBF1, ZNF566, SNX1, TNRC6C, FOSL1, ECD, KBTBD4, GNAL, BX284668.6, ZKSCAN3,
MIR6768, NOP56, ZC3H12C, CDK5, B3GNT5, ZNF282, ZNF625, ARPP19, PA2G4, SDHAP3, C18orf32, IGF2BP3, ANKFY1, LRRC9, NDUFA11, AP4S1, LDB3, FLJ46284, FSAF1, MRPL28, BAZ1A, UQCC6, MRTFA, PPP4R4, NUCB1,
GTPBP2, ITPR2, ZNF444, PLD1, ENSG00000249209, PTGR3, ENSG00000259467, ALKBH7, MED27, SPRY2, AGBL5, ARHGAP15, NUP50, GFI1, ADCK5, ZNF77, AL160396.1, SLC1A4, ARID4A, CDC50A, PPM1K, COX11, SARM1, SYBU, NUP42,
ZNF529-AS1, NADSYN1, ENSG00000277694, CAPS2, ENSG00000267827, MAP4K1, SETDB2, SLX9, LINC01933, TARBP1
